DisGeNET Gene-Disease Associations
Organism: Homo sapiens
Source: Harmonizome
Gene-disease associations sourced from curated repositories, GWAS catalogues, animal models and the scientific literature

## Arterial Leg Ulcer
Genes: CAT

## Acute Ischemic Heart Disease
Genes: DCD, DCN, GJA1, IL6, NPPA, NPPB

## Tubular Adenomas And Adenocarcinomas
Genes: CDKN2A, MLH1

## Active Suicidal Ideation
Genes: CAST

## Adult Chronic Myelogenous Leukemia
Genes: CD38

## Open Comedone
Genes: MC1R, PCNA

## Joint Swelling Inflammatory
Genes: IL1B

## Abscess Cavity
Genes: APC

## Dominant Sensorineural Hearing Loss
Genes: ACTG1, COCH, EYA4, GJB3, KCNQ4, MYO6

## Chronic Glomerular Disease
Genes: ALB, REN, TGFB1, VEGFA

## Recurrent Cerebral Infarction
Genes: SERPINC1

## 3-Beta-Hydroxy-Delta-5-C27-Steroid Dehydrogenase Deficiency
Genes: CHST3

## Chromosome 9, Partial Trisomy 9P
Genes: AMT, GALT, GLDC

## Facial Midline Hemangioma
Genes: SLC26A2

## One Vessel Coronary Disease
Genes: ACE

## Tympanosclerosis Involving Other Combination Of Structures
Genes: ENPP1

## Frontal Dementia
Genes: APOE, CSF1R

## Secondary Angle-Closure Glaucoma - Synechial
Genes: IFNG, IL2, IL6, TNF

## Malignant Ovarian Germ Cell Neoplasm
Genes: CBL, FANCM

## Chronic Obstructive Asthma (With Obstructive Pulmonary Disease)
Genes: AGER, MOK, MSRA, S100A9

## Ulcerative Colitis, Quiescent
Genes: C3, CCL11, IL19

## Chronic Cerebrospinal Venous Insufficiency
Genes: BACE2, HLA-DRB1

## Chronic Nonspecific Lung Disease
Genes: AHR

## Adult Atopic Dermatitis
disease cluster belonging to disease group other (Genetic Association Database)
Genes: CHGA, CMA1, FLG, IL13, IL4R

## Amegakaryocytosis
Genes: THPO

## Late-Onset Focal Dermal Elastosis
Genes: ELN

## Hyperlysinemia
An amino acid metabolic disorder that involves an abnormal increase of lysine in the blood. (Human Disease Ontology, DOID_9274)
Genes: AASS, DECR1, NADK2, PC, SLC25A13

## Cerebral Cortical Hemiatrophy
Genes: ACTB, ACTG1, EHMT1, MBTPS2, MYO5A, TCTN3

## Length-Dependent Peripheral Neuropathy
Genes: CST7, DBNL, SNAP25

## Arterial Intimal Fibrosis
Formation of excess fibrous connective tissue in the tunica intima (innermost layer) of arteries. (Human Phenotype Ontology, HP_0011353)
Genes: BMPR2

